Organism: Schizosaccharomyces pombe
Source: PomBase single-locus phenotype annotations

Genes whose perturbation gives this phenotype (1):
- cnx1 (calnexin Cnx1): cnx1-mini (partial_amino_acid_deletion, Not assayed or wild type, Substance quantification) PMID:25803873; cnx1deltahcd (unknown, Not assayed or wild type, Substance quantification) PMID:25803873

Phenotype: increased cellular reactive oxygen species level during nitrogen starvation
A cell phenotype in which the amount of reactive oxygen species (ROS) measured in a cell is higher than normal when the cell is subject to nitrogen starvation.
Identifier: FYPO:0006381
Synonyms: increased cellular reactive oxygen species level during nitrogen depletion; increased cellular reactive oxygen species level during nitrogen deprivation; increased cellular ROS level during nitrogen starvation
Parent terms: is a increased level of substance in cell; is a altered cellular reactive oxygen species level
